Diabetes Mellitus, Transient Neonatal, 1
Homo sapiens, DisGeNET, all sources

UMLS: C1832386
Class: Disease or Syndrome

Score 0.3 or more (5):
ZFP57, ABCC8, HYMAI, PLAGL1, KCNJ11

Score below 0.1, mostly text-mined (7):
ZACN, INS, CDKN1C, PPP1R13L, H19, H19-ICR, TNDM1
